B-lymphoblastic leukemia/lymphoma with t(1;19)(q23;p13.3)
Homo sapiens, Orphanet rare diseases and associated genes

Identifier: ORPHA:585956
Parent terms: is a B-lymphoblastic leukemia/lymphoma with recurrent genetic abnormality

Associated genes (2):
- PBX1 (PBX homeobox 1): part of a fusion gene, PMID:31575852
- TCF3 (transcription factor 3): part of a fusion gene, PMID:31575852
